Organism: Sus scrofa
Source: Gene Ontology annotations
Aspect: molecular function
Evidence codes: IBA biological aspect of ancestor; IEA electronic annotation

Genes annotated directly (1):
- UROD: enables, IEA; IBA

GO term: uroporphyrinogen decarboxylase activity
Catalysis of the reaction: uroporphyrinogen-III = coproporphyrinogen + 4 CO2.
Identifier: GO:0004853
Parent terms: is a carboxy-lyase activity
